Organism: Homo sapiens
Source: Gene Ontology annotations
Aspect: molecular function
Evidence codes: EXP inferred from experiment; IDA direct assay; IEA electronic annotation

Genes annotated directly (6):
- AK9: enables, EXP PMID:23416111; IEA
- AK8: enables, IDA PMID:21080915
- AK4: enables, EXP PMID:19766732; IEA
- AK7: enables, IDA PMID:21080915
- CMPK2: enables, IEA
- CMPK1: enables, IEA

GO term: CMP kinase activity
Catalysis of the reaction: ATP + CMP = ADP + CDP.
Identifier: GO:0036430
Parent terms: is a nucleoside monophosphate kinase activity
